CSRNP2 (cysteine and serine rich nuclear protein 2)
Homo sapiens, ChEA3 tissue library, pancreas

Content: genes co-expressed with the factor in samples of this tissue

Co-expressed genes (300):
BRPF3, ZNF664, SPIN1, SPRING1, UBTD2, NUAK1, ALPK3, PTPN21, UNC119B, FAM168B, ATXN7L3B, GNB1, STX3, ACVR1B, CTDSP2, ATXN1L, WDR82, TNKS2, JADE1, SH3PXD2B, YTHDF3, NCOA5, CTNNA1, ZNF697, ATP2A2,
PCDHGB7, GPR107, RTL6, FOXJ3, LEMD3, ZNF853, ZFTA, PRDM4, NOMO1, BMF, DDX3X, ZNF317, AFF4, LAMC1, KCTD10, USP22, IGF2R, RNF38, MAGEL2, ENAH, TP53INP2, MYO1B, UBFD1, KIF3C, WLS,
ZBTB39, CDH2, LRIG3, GXYLT1, SALL2, TP53INP1, DYNLL2, SMAD7, IL6ST, RERE, SAP30L, ARCN1, C5orf24, BCL9, PUM1, G3BP2, AGFG1, CTNNB1, RAB5B, PTP4A1, ROBO1, AMMECR1L, APPL2, CDC50A, RBM15B,
YTHDF1, FNBP1L, FRS2, NUDT4, SCYL2, CAMSAP1, PTPN11, FAM219A, DPYSL3, KPNA1, RAD23B, XPR1, KIAA0232, FUBP3, YKT6, UBP1, RGL1, TBC1D9, MFHAS1, BPNT2, HSPB8, RTL9, MEX3C, SORT1, ZFYVE1,
ENTPD7, DIP2B, NEO1, TMEM255A, RBFOX2, RND1, TM9SF3, PWWP3B, IP6K1, BCL2L11, SLC19A2, PCDHGA11, GASK1B, EXOC7, STK35, LONRF1, ATP13A3, WASF3, LRRC53, RYBP, CCNJ, GTF2IP4, MED13L, DACT1, CASK,
PDE3A, CCAR2, PIP4K2C, CSDE1, PRPF8, PAFAH1B1, NPPB, WASL, ZFAND5, ACVR1, PRICKLE2, DCAF12L2, ZBTB40, KIAA0753, PRSS44P, DUSP16, ARNT2, NDST2, PHF10, MAPK8, ZNF84, NNAT, EML1, ZNF48, ABL1,
SSH1, PXDN, FHIP2A, ZFAND3, TATDN2, JAK1, NCKAP1, TP53BP2, DIPK2A, USP7, ETS2, POLR2A, CEMIP2, PITPNA, GET1P1, CKAP4, API5, SLC49A4, CDR2, GNS, ARF3, B4GALT6, PUM2, PPP2CB, DYRK2,
CDKN2B, IDS, HNRNPK, NPFFR2, CLTC, NRAS, EIF4G2, ZFP28, LYPD1, ZNF384, RAPGEF2, ITGAV, TEAD1, GGA2, RIMOC1, CUL3, ELSPBP1, STK38L, PABPC4L, CD276, SMCR8, BAHD1, RHOU, MAPKAPK2, ALS2,
UBE2K, NPY2R, KDM6A, ATMIN, TRAM1, SOCS5, DUSP3, MRTFB, PCDHB3, AFF1, SEMA6A, GABARAPL1, GLIS3, PDCD6IP, PCDHB15, TNKS, TGOLN2, COL4A2, TARDBP, ADGRL2, SCAMP5, ATRN, HIPK1, TNFAIP1, TAB2,
TOP2B, TCF12, SNX25, SIPA1L2, NUS1, CMTM4, POGK, MFAP3, AP1G1, LSM14A, DNAJC22, TMEM263, EIF4EBP2, VCP, PCDHA6, ZNF354C, GSK3B, LHFPL2, TLE1, BMP2, FZD5, DENND11, PLBD2, GIP, SS18,
TNFRSF19, PROX1, KDM4A, SMIM13, TBC1D20, PTBP3, ZNF318, FAM91A1, SOWAHB, SUSD6, BTRC, NFYA, FN1, PCDHB5, APP, ANKRD52, CCNT1, FERMT2, ECE1, BRD2, BEND7, NGF, RNF185, LAMB1, SMAD4,
CTNND2, CDH6, PGRMC2, MINAR1, SIK3, PRKD1, SLC39A6, MSL2, ZKSCAN2, TENM3, CAPRIN1, SEPTIN2, PCDHA8, KCTD2, LAMP2, PEX5, C20orf202, RP11-359E7.3, LYSMD3, POLR2B, SEC24A, RNF111, ILRUN, SKIL, TCAF1
